Organism: Homo sapiens
Source: Comparative Toxicogenomics Database

Marker or mechanism genes (812):
- FMNL1 (formin like 1): PMID 25380136
- IGFBP1: PMID 17072980, 25380136
- TOR4A (torsin family 4 member A): PMID 25380136
- ABCB1A: PMID 16182555
- FLNA: PMID 25380136
- ATP6V1D: PMID 25380136
- TRF: PMID 15650968
- ADORA3: PMID 25380136
- RIT1: PMID 25380136
- ANXA5: PMID 25380136
- MRO: PMID 25380136
- FOXA2: PMID 25380136
- S100A10: PMID 25380136
- COL1A1: PMID 25380136, 26435214, 26739621
- GK: PMID 25380136
- ZDHHC2: PMID 25380136
- SLC17A1: PMID 17072980, 25380136
- TAP2: PMID 25380136
- UNC5CL: PMID 25380136
- BKGD: PMID 25380136
- HPCAL1: PMID 25380136
- NMI: PMID 25380136
- RT1-DA: PMID 25380136
- FABP7: PMID 17072980, 25380136
- HMOX1: PMID 16025519, 16610050, 21163135, 25380136
- ADHFE1: PMID 25380136
- GGH (gamma-glutamyl hydrolase): PMID 25380136
- OTC (ornithine transcarbamylase): PMID 25380136
- RNF39: PMID 25380136
- YWHAZ: PMID 25380136
- LIN7A: PMID 25380136
- CRTAP: PMID 25380136
- SPIN2A: PMID 17072980
- CD7: PMID 25380136
- CERK: PMID 25380136
- CELF2: PMID 25380136
- NPDC1 (neural proliferation, differentiation and control 1): PMID 25380136
- CRYAB: PMID 25380136
- ITGAL: PMID 25380136
- PRTFDC1: PMID 25380136
- ANXA3: PMID 25380136
- NOCT: PMID 25380136
- EMP1: PMID 25380136
- MYO1C: PMID 25380136
- TFPI2: PMID 25380136
- NUDT16: PMID 25380136
- CSAD: PMID 17072980
- RABGAP1L: PMID 25380136
- APMAP: PMID 25380136
- RDH13: PMID 27865848
- ABCG5: PMID 25380136
- ABCG1: PMID 25380136
- CES2: PMID 17072980
- ASPN: PMID 25380136
- MFAP4: PMID 25380136
- SLC7A1: PMID 25380136
- ALDH1L2: PMID 25380136
- GSTA2: PMID 17072980
- TM6SF1: PMID 25380136
- FAHD1: PMID 25380136
- FAS: PMID 30737368
- SEZ6: PMID 25380136
- NLRC5 (NLR family CARD domain containing 5): PMID 26806094
- UGT2B: PMID 25380136
- PRTG (protogenin): PMID 25380136
- CXCL9: PMID 25380136
- TBC1D9: PMID 25380136
- PPP1R3B: PMID 25380136
- PLEK: PMID 25380136
- SEMA6D: PMID 25380136
- SLC25A30: PMID 25380136
- PCK1: PMID 17072980
- OSGIN1: PMID 25380136
- CD276: PMID 25380136
- FAM167B: PMID 25380136
- NIPAL2: PMID 25380136
- PAMR1: PMID 25380136
- C1QC: PMID 25380136
- TNFAIP8: PMID 25380136
- SLC44A2 (solute carrier family 44 member 2 (CTL2 blood group)): PMID 25380136
- C5AR1: PMID 25380136
- CLIC2: PMID 25380136
- SLC37A4: PMID 17072980
- PLAU: PMID 25380136
- S100A11 (S100 calcium binding protein A11): PMID 25380136
- KRT18: PMID 15999547, 17072980, 18395095, 25380136
- IL1B: PMID 16085334
- ALDH1L1 (aldehyde dehydrogenase 1 family member L1): PMID 15650968
- ITGB3: PMID 25380136
- SDR42E1: PMID 25380136
- ANXA1: PMID 25380136
- PMEPA1: PMID 25380136
- RARRES1: PMID 25380136
- HJV: PMID 25380136
- COL6A2: PMID 25380136
- EEIG2: PMID 25380136
- PLA2G12A: PMID 25380136
- FXYD5: PMID 25380136
- AQP7: PMID 17072980, 25380136
- APAF1: PMID 25380136
- SRGN: PMID 25380136
- KRT19: PMID 25380136
- MID1IP1 (MID1 interacting protein 1): PMID 25380136
- PTN: PMID 25380136
- PTPRO: PMID 25380136
- ENC1: PMID 25380136
- MEOX2: PMID 25380136
- NID2: PMID 25380136
- CRY1: PMID 25380136
- PXDN: PMID 25380136
- TNF: PMID 16085334
- ALDH2: PMID 15650968
- WFDC2: PMID 25380136
- MYC (MYC proto-oncogene, bHLH transcription factor): PMID 25380136
- ABCC5: PMID 25380136
- CEBPD: PMID 25380136
- FKBP1A: PMID 25380136
- CCL5: PMID 25380136
- PALMD: PMID 25380136
- IFI35: PMID 25380136
- ISG20: PMID 25380136
- CCL6: PMID 25380136
- ERAP1: PMID 25380136
- LGALS3: PMID 16549783, 25380136
- CELA1: PMID 17072980, 25380136
- ADH4: PMID 17072980
- MMP2: PMID 15095483, 25380136
- ADRA1B: PMID 25380136
- UNC93B1: PMID 25380136
- LPL: PMID 25380136
- RGS2: PMID 25380136
- PTPN18: PMID 25380136
- CDK1: PMID 25380136
- PCK2 (phosphoenolpyruvate carboxykinase 2, mitochondrial): PMID 25380136
- LMO2: PMID 25380136
- SMAD2: PMID 16570350
- DCXR: PMID 25380136
- FTCD: PMID 25380136
- COL3A1: PMID 11788567, 25380136
- ADH1A: PMID 25380136
- ACTN1 (actinin alpha 1): PMID 25380136
- CHSY1: PMID 25380136
- DHRS7 (dehydrogenase/reductase 7): PMID 25380136
- VASP (vasodilator stimulated phosphoprotein): PMID 25380136
- CD68: PMID 25380136
- CD53: PMID 25380136
- SNX7: PMID 25380136
- TMEM178A: PMID 25380136
- NECTIN2: PMID 25380136
- OAT: PMID 25380136
- NPAS2: PMID 25380136
- NR0B2: PMID 17072980
- AGTR1: PMID 12890498, 25380136
- PLPP1: PMID 25380136
- PRNP: PMID 25380136
- INSIG2: PMID 25380136
- NOX4: PMID 25380136
- FAM89A: PMID 25380136
- VAV1: PMID 25380136
- TUSC3: PMID 25380136
- PYCARD: PMID 25380136
- CXCL13: PMID 25380136
- RNASE4: PMID 17072980
- GLT8D1: PMID 25380136
- TFEC: PMID 25380136
- NDRG1: PMID 25380136
- AXL: PMID 25380136
- CLEC4A1: PMID 25380136
- NRROS: PMID 25380136
- ENPEP: PMID 25380136
- ARRB2: PMID 25380136
- C1QB: PMID 25380136
- SMC5 (structural maintenance of chromosomes 5): PMID 25380136
- ALDH1B1: PMID 15650968, 25380136
- GCHFR: PMID 25380136
- ACBD4: PMID 25380136
- GULP1: PMID 25380136
- LURAP1L: PMID 25380136
- NDRG2: PMID 25380136
- AEN: PMID 25380136
- SLC23A1 (solute carrier family 23 member 1): PMID 25380136
- RGS3: PMID 25380136
- ABCA8A: PMID 25380136
- LCP1: PMID 25380136
- OLR59: PMID 25380136
- CCNB2: PMID 25380136
- APOBEC1: PMID 25380136
- DDC: PMID 25380136
- RT1-CE5: PMID 25380136
- ENPP2: PMID 17072980
- MT2A: PMID 25380136
- CD200R1L: PMID 25380136
- ARL8A: PMID 25380136
- TRPV1: PMID 17043671
- APOL9A: PMID 25380136
- CXCL10: PMID 25380136
- AGT: PMID 12667390
- SLC43A2 (solute carrier family 43 member 2): PMID 25380136
- SDS: PMID 25380136
- RCN1: PMID 25380136
- IL18BP: PMID 25380136
- ID4: PMID 25380136
- CNR1: PMID 17043671
- SERPINA4: PMID 25380136
- FABP2 (fatty acid binding protein 2): PMID 25380136
- GOT1: PMID 17072980
- MAGEE1: PMID 25380136
- TAX1BP3: PMID 25380136
- DHRS3: PMID 25380136
- WIPF1: PMID 25380136
- CYP2D4: PMID 25380136
- MDH1: PMID 25380136
- TSTD3P: PMID 25380136
- AIDA: PMID 25380136
- SOCS1: PMID 15197228
- PLD4: PMID 25380136
- CNPY4: PMID 25380136
- INHBE: PMID 17072980, 25380136
- TCF20: PMID 25380136
- CES3: PMID 17072980
- TRAFD1: PMID 25380136
- RT1-DMA: PMID 25380136
- DEPDC7: PMID 25380136
- ARHGAP30: PMID 25380136
- COL4A1: PMID 25380136
- LGALS2: PMID 25380136
- AKR1C3L1: PMID 17072980, 25380136
- TPM3: PMID 25380136
- HPGDS: PMID 25380136
- SKAP2: PMID 25380136
- CXCL1: PMID 25380136
- FXYD6: PMID 25380136
- TMSB10: PMID 25380136
- CMTM3: PMID 25380136
- TES: PMID 25380136
- APBB1IP (amyloid beta precursor protein binding family B member 1 interacting protein): PMID 25380136
- LOX: PMID 25380136
- PLEKHH1: PMID 25380136
- IFRD1: PMID 25380136
- ANXA4: PMID 25380136
- PROCR: PMID 25380136
- TSC22D1: PMID 25380136
- AKTIP: PMID 25380136
- DIO1: PMID 17072980, 25380136
- ABAT: PMID 25380136
- LAPTM5: PMID 25380136
- LBH: PMID 25380136
- CAV1: PMID 25380136
- INHBC: PMID 25380136
- PDGFRB: PMID 15623374, 18466260
- TCF4: PMID 25380136
- FMNL2 (formin like 2): PMID 25380136
- HAO1: PMID 25380136
- SERPINA3K: PMID 15650968
- SERPINH1: PMID 18376398, 25380136
- CTTNBP2NL: PMID 25380136
- CD5L: PMID 25380136
- AADAC: PMID 25380136
- NSMF: PMID 25380136
- PDGFA: PMID 25380136
- MGP: PMID 25380136
- BIRC3 (baculoviral IAP repeat containing 3): PMID 25380136
- PRUNE2: PMID 25380136
- KRT8: PMID 17072980, 25380136
- BLVRA: PMID 25380136
- SH3BGRL3: PMID 25380136
- C7: PMID 25380136
- SLC22A30: PMID 25380136
- FGF2: PMID 16116963
- TSPAN8: PMID 25380136
- CTSS: PMID 25380136
- PLOD2: PMID 25380136
- PRR13: PMID 25380136
- LTA4H: PMID 25380136
- ITGB2: PMID 25380136
- PLAC8: PMID 25380136
- CDKN3 (cyclin dependent kinase inhibitor 3): PMID 25380136
- GCK: PMID 17072980
- SPARC: PMID 18615449, 25380136
- EIF4E3: PMID 25380136
- TMEM184B: PMID 25380136
- EPCAM: PMID 25380136
- PFN1: PMID 25380136
- OTULINL: PMID 25380136
- SLAMF9: PMID 25380136
- TKFC: PMID 25380136
- LBP: PMID 17072980, 25380136
- PRLR: PMID 25380136
- HOPX: PMID 25380136
- HCK: PMID 25380136
- CD63: PMID 25380136
- FYN (FYN proto-oncogene, Src family tyrosine kinase): PMID 25380136
- C5H1ORF210: PMID 25380136
- RDH2: PMID 17072980
- SMAD4: PMID 16570350
- RASSF4: PMID 25380136
- KCNJ8: PMID 25380136
- HIP1: PMID 25380136
- INPPL1: PMID 25380136
- HELLS: PMID 25380136
- FXYD2: PMID 25380136
- IGFBP2: PMID 17072980, 25380136
- LCP2: PMID 25380136
- R3HDM2: PMID 25380136
- PRODH: PMID 25380136
- ITGB6: PMID 18221819
- TTC36: PMID 25380136
- CDC42SE1: PMID 25380136
- PLSCR2 (phospholipid scramblase 2): PMID 25380136
- RECK: PMID 25380136
- RBL2: PMID 25380136
- DPP7: PMID 25380136
- APOA4: PMID 25380136
- CD74: PMID 25380136
- PKLR: PMID 25380136
- FAT1: PMID 25380136
- AKR1C3: PMID 25380136
- P2RX7 (purinergic receptor P2X 7): PMID 37802476
- SELENOW: PMID 25380136
- CYP3A13: PMID 17072980
- S100A6: PMID 25380136
- ALB: PMID 16642209, 17963606, 21163135
- B9D1: PMID 25380136
- SAMD11: PMID 25380136
- MVP: PMID 25380136
- SREBF1: PMID 25380136
- SLC17A2: PMID 25380136
- CYP2T1: PMID 25380136
- MKI67: PMID 25380136
- SHCBP1: PMID 25380136
- FCER1G: PMID 25380136
- DRAM1: PMID 25380136
- SLC25A24: PMID 25380136
- ARL11: PMID 25380136
- CKLF: PMID 25380136
- SGK2: PMID 25380136
- SNAP23: PMID 25380136
- IL7R (interleukin 7 receptor): PMID 25380136
- IGF2BP3: PMID 25380136
- ANGPTL3 (angiopoietin like 3): PMID 25380136
- PSMB8: PMID 25380136
- PSME2: PMID 25380136
- CLEC4A3: PMID 25380136
- DUSP16: PMID 25380136
- MYO1F: PMID 25380136
- PTRHD1: PMID 25380136
- AFM (afamin): PMID 25380136
- DOCK7: PMID 25380136
- CPQ: PMID 25380136
- IL33: PMID 25380136
- MINDY3: PMID 25380136
- CXCL12: PMID 25380136
- SCD5 (stearoyl-CoA desaturase 5): PMID 25380136
- CPS1: PMID 15650968
- TNFRSF12A (TNF receptor superfamily member 12A): PMID 25380136
- KYNU: PMID 25380136
- MALAT1: PMID 26435214
- HSD17B6: PMID 17072980
- FCGR1A (Fc gamma receptor Ia): PMID 25380136
- ERN1: PMID 30538632
- IGF2R: PMID 25380136
- ACTA2: PMID 26435214, 26739621
- CLEC4A: PMID 25380136
- CYP3A9: PMID 25380136
- L3HYPDH: PMID 25380136
- UGCG (UDP-glucose ceramide glucosyltransferase): PMID 25380136
- SERPINB9: PMID 25380136
- PTRH1: PMID 25380136
- ATP10D: PMID 25380136
- ADD3: PMID 25380136
- AKR1B1 (aldo-keto reductase family 1 member B): PMID 25380136
- SOCS2: PMID 25380136
- INMT: PMID 25380136
- CDO1: PMID 17072980
- CASP12: PMID 25380136
- IFITM1: PMID 25380136
- BDH1: PMID 17072980, 25380136
- S1PR1: PMID 25380136
- BLOC1S2: PMID 25380136
- PPP1R18: PMID 25380136
- FCN1: PMID 25380136
- ATF3: PMID 25380136
- ARMCX1: PMID 25380136
- GPR68 (G protein-coupled receptor 68): PMID 25380136
- AMACR: PMID 17072980, 25380136
- SLC19A2: PMID 25380136
- CXCL16 (C-X-C motif chemokine ligand 16): PMID 25380136
- CYP26A1: PMID 25380136
- IL2RB: PMID 25380136
- RAB8B: PMID 25380136
- MT1A: PMID 17072980, 25380136
- CYP1A2 (cytochrome P450 family 1 subfamily A member 2): PMID 17072980
- SMC2: PMID 25380136
- ALDH1A7: PMID 25380136
- OLFML3: PMID 25380136
- KANK1: PMID 25380136
- CCNA2: PMID 25380136
- SLC20A1: PMID 25380136
- CSGALNACT1: PMID 25380136
- RAB30 (RAB30, member RAS oncogene family): PMID 25380136
- IQGAP1: PMID 25380136
- CD86: PMID 25380136
- CTLA2A: PMID 25380136
- CYBB: PMID 25380136
- HYKK: PMID 25380136
- KTN1: PMID 25380136
- G6PC1 (glucose-6-phosphatase catalytic subunit 1): PMID 25380136
- PSMB10: PMID 25380136
- GCNT1: PMID 25380136
- REEP5: PMID 25380136
- ARHGAP9: PMID 25380136
- IVD: PMID 25380136
- ISYNA1: PMID 25380136
- NID1: PMID 25380136
- RGN: PMID 17072980, 25380136
- PLSCR1: PMID 25380136
- MYOC: PMID 25380136
- CYRIB: PMID 25380136
- LGALS1: PMID 25380136
- COL1A2: PMID 25380136
- GLS: PMID 25380136
- CYP2C19: PMID 17072980
- THYN1 (thymocyte nuclear protein 1): PMID 25380136
- RHOQ: PMID 25380136
- NFKBIA: PMID 26806094
- CCL2: PMID 15492853
- VWF (von Willebrand factor): PMID 28527913
- MGAT5: PMID 23798564
- LY86: PMID 25380136
- GRN: PMID 25380136
- TMEM65: PMID 25380136
- PTPRC: PMID 25380136
- HAO2: PMID 17072980, 25380136
- PLTP: PMID 25380136
- LIMK2: PMID 25380136
- NQO2: PMID 25380136
- CASP7: PMID 25380136
- SLC22A8: PMID 25380136
- GSN: PMID 25380136
- PDZRN3: PMID 25380136
- RTP3: PMID 25380136
- SERPINA3M: PMID 25380136
- GNGT2: PMID 25380136
- MYO5A: PMID 25380136
- S100A9: PMID 25380136
- C13H1ORF21: PMID 25380136
- RDH10: PMID 25380136
- ACKR3: PMID 25380136
- SOAT1: PMID 25380136
- RT1-BA: PMID 25380136
- AGL: PMID 25380136
- ESS2: PMID 17072980
- NFKBIZ: PMID 25380136
- LRRFIP1 (LRR binding FLII interacting protein 1): PMID 25380136
- CFP: PMID 25380136
- HAGH: PMID 25380136
- CNDP1: PMID 25380136
- MOB3A: PMID 25380136
- RT1-DB1: PMID 25380136
- FRY: PMID 25380136
- GPNMB: PMID 25380136
- OTUB2: PMID 25380136
- STAU2: PMID 25380136
- ECT2: PMID 25380136
- B4GALT5: PMID 25380136
- LPXN: PMID 25380136
- TRAK2: PMID 25380136
- FOLR2 (folate receptor beta): PMID 25380136
- GC: PMID 25380136
- ADAM17: PMID 25380136
- CCDC126: PMID 25380136
- CD163: PMID 25380136
- FGL2: PMID 25380136
- PRKCD: PMID 25380136
- NAGK: PMID 25380136
- TSPO: PMID 25380136
- RMDN2: PMID 25380136
- CD36 (CD36 molecule (CD36 blood group)): PMID 25380136
- GBP4: PMID 25380136
- GLIPR1: PMID 25380136
- CLP1: PMID 25380136
- MYADM: PMID 25380136
- SPSB4 (splA/ryanodine receptor domain and SOCS box containing 4): PMID 25380136
- STAC3 (SH3 and cysteine rich domain 3): PMID 25380136
- GSTP3: PMID 25380136
- TGFB1: PMID 12586293, 15772939, 16579972, 26806094, 27605418
- AFP: PMID 17072980
- GBP2: PMID 25380136
- SERPINA6: PMID 25380136
- ITGB1: PMID 25380136
- MMP15: PMID 25380136
- RPH3AL: PMID 17072980
- TMEM43: PMID 25380136
- GPT: PMID 17072980
- IYD: PMID 25380136
- RAB31: PMID 25380136
- SLC39A8: PMID 25380136
- BGN: PMID 25380136
- ACOX2: PMID 25380136
- PTPN1: PMID 26739621
- PLIN2 (perilipin 2): PMID 25380136
- HEXIM1: PMID 25380136
- HMGN5B: PMID 25380136
- HOXA3: PMID 25380136
- C11H3ORF70: PMID 25380136
- PFKP: PMID 25380136
- BCR: PMID 25380136
- CCNG1: PMID 25380136
- STK10: PMID 25380136
- CTSE: PMID 25380136
- U2SURP: PMID 25380136
- U2SURP-PS1: PMID 25380136
- RT1-M3-1: PMID 25380136
- SLC39A6: PMID 25380136
- IFI27L2B: PMID 25380136
- NAT8: PMID 25380136
- IGSF6: PMID 25380136
- RGS10 (regulator of G protein signaling 10): PMID 25380136
- PLA2G4A: PMID 25380136
- TUBB6: PMID 25380136
- EPB41L2 (erythrocyte membrane protein band 4.1 like 2): PMID 25380136
- VSIR: PMID 25380136
- GULOP (gulonolactone (L-) oxidase, pseudogene): PMID 17072980
- SHISA3: PMID 25380136
- HSD17B2: PMID 17072980, 25380136
- COL12A1: PMID 25380136
- BCL2A1D: PMID 25380136
- PLPP2: PMID 25380136
- PTGER2: PMID 25380136
- C1QA: PMID 25380136
- FHL1: PMID 25380136
- COLEC12: PMID 25380136
- KLF6: PMID 25380136
- APON: PMID 25380136
- SLC15A3: PMID 25380136
- ZEB2: PMID 25380136
- MGMT: PMID 25380136
- CYRIA: PMID 25380136
- APP (amyloid beta precursor protein): PMID 25380136
- IKBKG: PMID 30737368
- PAQR9: PMID 25380136
- PTGS1: PMID 25380136
- COQ10A: PMID 25380136
- PRKCB: PMID 25380136
- RSRP1: PMID 25380136
- SP140: PMID 25380136
- IL2RG: PMID 25380136
- LTB: PMID 25380136
- GSTM1: PMID 15650968
- GLS2: PMID 25380136
- CAPG: PMID 25380136
- SULT1E1: PMID 17072980
- IGFBP7: PMID 25380136
- ACOT9: PMID 25380136
- ALDH1A1: PMID 17072980
- MYL9: PMID 25380136
- JAK2: PMID 25380136
- YWHAG: PMID 25380136
- GASK1B: PMID 25380136
- EZR: PMID 25380136
- MMP9: PMID 15095483
- SELENBP2: PMID 15650968
- XTBD1: PMID 25380136
- RAMP1: PMID 25380136
- ANO6: PMID 25380136
- ITGA2B: PMID 25380136
- TMEM106A: PMID 25380136
- MSN: PMID 25380136
- COL4A2: PMID 25380136
- PLAT: PMID 25380136
- SNAP29: PMID 25380136
- TIAL1: PMID 25380136
- TIMP1: PMID 16507762, 16718785, 16762003, 21163135, 25380136
- NREP (neuronal regeneration related protein): PMID 25380136
- SRR: PMID 25380136
- MAP3K8: PMID 25380136
- APPL1: PMID 25380136
- NCKAP1L: PMID 25380136
- BICD2: PMID 25380136
- TGFB3: PMID 25380136
- CAMK2D: PMID 25380136
- GET1: PMID 25380136
- VEGFA: PMID 18416461, 18458672
- G0S2: PMID 25380136
- MAP1LC3A: PMID 25380136
- GPAM: PMID 25380136
- ACP5: PMID 25380136
- DYSF: PMID 25380136
- GNPDA1 (glucosamine-6-phosphate deaminase 1): PMID 25380136
- LRRC28: PMID 25380136
- SLC10A1: PMID 17072980
- ROBO2: PMID 25380136
- XPNPEP2: PMID 25380136
- CYP2A2: PMID 25380136
- SLC66A3: PMID 25380136
- RGS5: PMID 25380136
- PLIN3: PMID 25380136
- LTBP1: PMID 25380136
- HPSE (heparanase): PMID 15095483, 18458672
- JDP2: PMID 25380136
- TRIM24: PMID 25380136
- AKR1C19: PMID 25380136
- CFD: PMID 25380136
- SLC46A1 (solute carrier family 46 member 1): PMID 25380136
- PSTPIP1: PMID 25380136
- NAP1L5: PMID 25380136
- PTGS2: PMID 17565644, 18555214
- SIGLEC5: PMID 25380136
- SRD5A1: PMID 25380136
- TAGLN2: PMID 25380136
- C8G: PMID 25380136
- ELOVL5: PMID 25380136
- SMARCC1: PMID 25380136
- TMBIM1: PMID 25380136
- ASNS: PMID 25380136
- SGCB: PMID 25380136
- FCGR3A: PMID 25380136
- YPEL3: PMID 25380136
- ATRN: PMID 25380136
- IFNGR1: PMID 25380136
- FMO1: PMID 17072980, 25380136
- SMOC2: PMID 25380136
- NHSL3: PMID 25380136
- CYP17A1: PMID 17072980
- RBM3: PMID 25380136
- FAM43A: PMID 25380136
- IFI204: PMID 25380136
- CD200R1: PMID 25380136
- CNP: PMID 25380136
- PTAFR: PMID 25380136
- CEMIP2: PMID 25380136
- AP1S2: PMID 25380136
- FBXO9: PMID 25380136
- RELA: PMID 26806094
- ZBTB4: PMID 25380136
- ACSL1: PMID 25380136
- EXTL1: PMID 25380136
- NBEA: PMID 25380136
- AKR1C1: PMID 25380136
- CA3: PMID 17072980
- RAB32: PMID 25380136
- WFDC21: PMID 25380136
- CXADR (CXADR cell adhesion molecule): PMID 25380136
- NCOR2 (nuclear receptor corepressor 2): PMID 25380136
- MTMR7: PMID 25380136
- A2M: PMID 25380136
- CCN2: PMID 25380136
- CDKN1A (cyclin dependent kinase inhibitor 1A): PMID 25380136
- NT5E: PMID 18263696
- RCN2: PMID 25380136
- COTL1 (coactosin like F-actin binding protein 1): PMID 25380136
- INPP5D: PMID 25380136
- GGTA1 (glycoprotein alpha-galactosyltransferase 1 (inactive)): PMID 25380136
- SERPINA7: PMID 25380136
- LHFPL6: PMID 25380136
- NOS3 (nitric oxide synthase 3): PMID 18555214
- FGR: PMID 25380136
- CYP2C11: PMID 25380136
- GCAT: PMID 25380136
- RT1-DMB: PMID 25380136
- TYROBP: PMID 25380136
- SECTM1B: PMID 25380136
- AIF1: PMID 25380136
- METRNL: PMID 25380136
- NRG1 (neuregulin 1): PMID 25380136
- SLA: PMID 25380136
- PKD2: PMID 25380136
- SRI: PMID 25380136
- SULT2A1: PMID 17072980
- WLS: PMID 25380136
- CYP3A11: PMID 17072980
- AP3S1 (adaptor related protein complex 3 subunit sigma 1): PMID 25380136
- FHL2 (four and a half LIM domains 2): PMID 25380136
- TIMP2 (TIMP metallopeptidase inhibitor 2): PMID 25380136
- RAB40B: PMID 25380136
- ABCB1: PMID 17072980
- CLIC1: PMID 25380136
- GNAI2: PMID 25380136
- RNASEL: PMID 25380136
- FOS: PMID 25380136
- FBN1: PMID 25380136
- GZMA: PMID 25380136
- LEP: PMID 12586293, 16097051, 29248466
- TPM4: PMID 25380136
- SMOC1: PMID 25380136
- SLC25A4: PMID 25380136
- SLFN2: PMID 25380136
- ZDHHC13: PMID 25380136
- CROT: PMID 25380136
- ABCC2: PMID 25380136
- F2R: PMID 25380136
- ANXA2: PMID 25380136
- GSTA3: PMID 25380136
- ZFYVE16: PMID 25380136
- FSTL1: PMID 25380136
- PDGFRA: PMID 25380136
- ACAT1: PMID 25380136
- TMEM165: PMID 25380136
- ARPC1B: PMID 25380136
- MME: PMID 16085334
- GPX8: PMID 25380136
- RTN4: PMID 25380136
- GJA1: PMID 25380136
- LOXL2: PMID 25380136
- VIPR1: PMID 25380136
- SPTAN1: PMID 25380136
- CD38: PMID 25380136
- HMGCR: PMID 25380136
- SLC25A13 (solute carrier family 25 member 13): PMID 25380136
- ADGRE1: PMID 25380136
- COL5A2: PMID 25380136
- LY96: PMID 25380136
- NEK6: PMID 25380136
- DUS1L: PMID 25380136
- RAC2: PMID 25380136
- ADORA2A: PMID 16783407
- ILK: PMID 16941698
- TLR4: PMID 25380136
- NFKBIE: PMID 25380136
- IRF8: PMID 25380136
- SELENOM: PMID 25380136
- SELENOP: PMID 25380136
- DBNDD2: PMID 25380136
- GFRA1: PMID 25380136
- KMO: PMID 25380136
- CD24: PMID 25380136
- CIDEA: PMID 25380136
- ABLIM3: PMID 25380136
- ARHGDIB: PMID 25380136
- PSMB9: PMID 25380136
- GNA14 (G protein subunit alpha 14): PMID 25380136
- ACHE: PMID 16496349
- GHR: PMID 17072980, 25380136
- LGMN: PMID 25380136
- DOCK10: PMID 25380136
- OBP3: PMID 17072980
- AADAT: PMID 25380136
- TRIM59: PMID 25380136
- IGFBP3 (insulin like growth factor binding protein 3): PMID 25380136
- SYNRG: PMID 25380136
- LRAT (lecithin retinol acyltransferase): PMID 25380136
- CYSTM1: PMID 25380136
- VIM: PMID 25380136
- CLEC4F: PMID 25380136
- PTPRD: PMID 25380136
- ADA: PMID 25380136
- DPYS: PMID 25380136
- PRAF2: PMID 25380136
- OLFML2B (olfactomedin like 2B): PMID 25380136
- BMF: PMID 25380136
- GJA4: PMID 25380136
- DIPK2A: PMID 25380136
- RELL1: PMID 25380136
- PYCR1 (pyrroline-5-carboxylate reductase 1): PMID 25380136
- PEA15A: PMID 25380136
- CASP1: PMID 25380136
- ST14: PMID 25380136
- PTER: PMID 25380136
- LCN2: PMID 17072980, 25380136
- IGFALS: PMID 25380136
- FZD8: PMID 25380136
- EGF (epidermal growth factor): PMID 25380136
- CTSZ: PMID 25380136
- ADM: PMID 15370692, 16610064
- EMB: PMID 25380136
- GALC: PMID 25380136
- SLC22A23: PMID 25380136
- CYBA: PMID 25380136
- LUM: PMID 25380136
- RCSD1 (RCSD domain containing 1): PMID 25380136
- PC: PMID 17072980
- CD83: PMID 25380136
- GMFG: PMID 25380136
- SASH3: PMID 25380136
- NUPR1 (nuclear protein 1, transcriptional regulator): PMID 25380136
- DUSP6: PMID 25380136
- ABCG8: PMID 25380136
- CD48: PMID 25380136
- AHNAK: PMID 25380136
- PLEKHB1 (pleckstrin homology domain containing B1): PMID 25380136
- VOPP1: PMID 25380136
- SOX4: PMID 25380136
- PPP1R3C: PMID 25380136
- COL6A1: PMID 25380136
- DHTKD1: PMID 25380136
- ZFP37: PMID 25380136
- THBD: PMID 25380136
- CSF1R: PMID 25380136
- COL5A1: PMID 25380136
- LGALSL: PMID 25380136
- STEAP4: PMID 25380136
- HAL: PMID 25380136
- FLI1: PMID 25380136
- RMND5B: PMID 25380136
- LDHB: PMID 25380136
- CRIP: PMID 25380136
- BBOX1: PMID 25380136
- SLC4A4: PMID 25380136
- UBD: PMID 25380136
- ICAM2 (intercellular adhesion molecule 2): PMID 25380136
- CDH5: PMID 25380136
- AGFG1: PMID 25380136
- ASAH1: PMID 25380136
- PRODH2: PMID 25380136
- IL18: PMID 25380136
- RDH3: PMID 17072980
- TPM1: PMID 25380136
- CASP4: PMID 25380136
- STARD13: PMID 25380136
- TRIB3: PMID 25380136
- DAO: PMID 25380136
- MIS12: PMID 25380136

Therapeutic target genes (32):
- ADIPOQ (adiponectin, C1Q and collagen domain containing): PMID 14724832
- BMP7 (bone morphogenetic protein 7): PMID 17127702
- CSF3 (colony stimulating factor 3): PMID 15661404
- CYGB (cytoglobin): PMID 16581302
- EDN1 (endothelin 1): PMID 12609069
- GH1 (growth hormone 1): PMID 15334695
- HGF (hepatocyte growth factor): PMID 10677585, 12918455, 15793283, 16465399, 16627068
- HMOX1 (heme oxygenase 1): PMID 16025519, 16610050, 21163135, 25380136
- ID2 (inhibitor of DNA binding 2): PMID 17127702
- IFNA1 (interferon alpha 1): PMID 12898905, 14512876, 16027843
- IFNA2 (interferon alpha 2): PMID 12649538
- IFNG (interferon gamma): PMID 12389079, 15996030, 16953842, 17347453
- IGF1 (insulin like growth factor 1): PMID 15591519, 15745444
- IL10 (interleukin 10): PMID 12632514, 15362042, 16097045, 16126171, 16539848
- INS (insulin): PMID 26806094
- KNG1 (kininogen 1): PMID 18054572
- MMP1 (matrix metallopeptidase 1): PMID 12557150
- MMP13 (matrix metallopeptidase 13): PMID 17404313
- MMP8 (matrix metallopeptidase 8): PMID 15057751
- NFE2L2 (NFE2 like bZIP transcription factor 2): PMID 23341968
- NOS2 (nitric oxide synthase 2): PMID 18380797
- NR1H4 (nuclear receptor subfamily 1 group H member 4): PMID 39555739
- OSM (oncostatin M): PMID 17640959
- PLG (plasminogen): PMID 14716496
- POMC (proopiomelanocortin): PMID 16508911, 16511523
- SENP2 (SUMO specific peptidase 2): PMID 29535048
- SIRT1 (sirtuin 1): PMID 26435214
- SPARC (secreted protein acidic and cysteine rich): PMID 18615449, 25380136
- TGFB1 (transforming growth factor beta 1): PMID 12586293, 15772939, 16579972, 26806094, 27605418
- TGFBR2 (transforming growth factor beta receptor 2): PMID 15942678, 16627068
- VEGFA (vascular endothelial growth factor A): PMID 18416461, 18458672
- YBX1 (Y-box binding protein 1): PMID 16012952

Disease: Liver Cirrhosis, Experimental
Identifier: MESH:D008106
